Organism: Homo sapiens
Source: Harmonizome dataset CCLE Cell Line Proteomics
Set type: cell line
Association: gene-cell line associations by differential expression of genes across cell lines
Measurement: protein expression by mass spectrometry

Genes (277):
LIN37, KMT2C, IL13RA2, MBD4, RRAGB, SDCBP, RBL1, SEZ6L2, FAR1, OSGEPL1, CDC42SE2, EML1, TLR9, TRIB3, PANK2, ZNF771, LAMP1, SLC52A2, TOR4A, QSOX1, BICD1, RGS3, GMFB, RASSF2, TENM3,
CSN2, STX17, CKAP2L, RPLP1, PTPRK, FAT4, MAF1, GUK1, VPS8, AP2S1, CETN2, BRCA2, PPP1R1B, NCOR1, RUFY3, ELOVL5, SEPSECS, RTL8A, DGCR6L, PLIN4, TATDN2, SDF4, UVSSA, NGRN, RPS19,
ZBTB35, ATG4B, ELF1, NUP160, TRAF7, EFNA5, FILIP1, UBE2V2, AHCTF1, RBBP6, MBOAT2, PIK3C2A, ALOX5, CCN1, RNF40, ARFGAP3, EIF4E2, SMURF1, PRPF19, PNPLA4, DNAL1, BLTP1, COL12A1, FBRSL1, TTPAL,
WDFY2, ROS1, RAB17, OSBP2, TP53I11, MICAL2, PTPN1, PPIL4, UBA1, HDAC6, ZBED3, QSER1, BCAP31, CTNND1, WDR41, BTF3, PPL, RAD21, EPB41L1, RBM12, ROR2, CHID1, BPGM, AFG2B, SPRED1,
RBM7, LAMP2, IFIT5, HLA-E, STAU1, PHLDB1, TGOLN2, KLF16, NUMA1, MRPL14, ELL2, LARP7, ARHGAP21, SYTL5, SLC4A7, TRIM33, WDR5, ZNF511, MSL2, PTGFRN, POLR1H, ZBTB20, NDUFA6, CCNC, UQCRB,
MRPL46, RPP14, CAMK2G, RCOR3, XPO1, LRCH4, CLDN3, CNOT12, DYNC1I1, BTN3A3, CALCOCO1, SPINT1, DCUN1D2, PLEC, TNIP1, ATXN3, PARP12, SETD1B, GLOD4, RAB9A, PSMG4, NCKIPSD, MUL1, ATL1, PNPLA2,
MRPL4, GATD3, SLC38A7, LSAMP, APRT, DST, COPB2, ACP5, CEP83, FKBP8, EMC6, SPTBN2, RAC2, PLAA, AP1B1, SHKBP1, LZTS3, EIF2AK2, GRK6, SMARCC1, MAP4K3, SCAI, GFPT1, CBX5, BMP2K,
RNPC3, CDC7, STK38L, RPE, TPRN, PTCD3, GSK3B, EPRS1, MINDY1, PSMC4, DPY30, SSR4, MESD, PPM1B, NUDT6, TMED8, PELP1, EFHB, RAB18, SIAE, COPS5, ATXN2L, MAP4K4, EEF2K, ENO3,
PLAAT3, F8A1, IRAK1, PRRC2A, DAZAP2, RAB3GAP2, MBTPS1, RPL36AL, RIC8B, PHB2, HLA-C, LAMA3, NSRP1, USP9X, SCFD2, CTBS, KPNA1, CBFB, RFXAP, CLPB, ACO1, HGH1, DFFA, NFIB, NAT1,
LUC7L3, ASF1A, PSMC3IP, UFM1, IL16, PRKD3, MARCHF6, HLA-A, TPM2, GCHFR, IFT122, CA2, PPP1R13B, MAP9, POMT1, RBM19, CACUL1, ANP32A, SIAH2, ERBB4, ZNF598, AP2A1, TPST2, DCUN1D5, NDUFA13,
GNA12, PIGO, ARLN, ATF7IP, ARMH3, ARHGEF5, PPAT, STRBP, INF2, ACTR10, TIMP3, ADAT2, PRIM2, TAF8, POGLUT3, DSTYK, ANTXR1, NUDT4, BLOC1S5, PTAR1, PMPCA, RCOR2, MAN1A2, CCND1, URGCP,
TXNDC9, DNMT1

Set: JHH5_LIVER
Hepatocellular Carcinoma cell line (Cancer Cell Line Encyclopedia)
Link: https://depmap.org/portal/cell_line/JHH5_LIVER
